GO term: cytoskeletal protein-membrane anchor activity
Species: Saccharomyces cerevisiae S288C
Database: Gene Ontology annotations
Description: The binding activity of a molecule that brings together a cytoskeletal protein or protein complex and a plasma membrane lipid or membrane-associated protein, in order to maintain the localization of the cytoskeleton at a specific cortical membrane location.
Identifier: GO:0106006
Synonyms: cytoskeletal protein to membrane recruiting activity
Parent terms: is a cytoskeletal adaptor activity; is a protein-membrane adaptor activity
Aspect: molecular function
Evidence codes: IBA biological aspect of ancestor

Genes annotated directly (3):
- ARP1 (actin-related protein 1): contributes to, IBA
- JNM1 (Jnm1p): contributes to, IBA
- SLA2 (Sla2p): enables, IBA
